# craniosynostosis 1

Organism: Rattus norvegicus
Source: Alliance of Genome Resources disease annotations
Evidence codes: IEA electronic annotation

A craniosynostosis that has material basis in heterozygous mutation in the TWIST1 gene on chromosome 7p21.

Associated genes (1):
- Twist1 (twist family bHLH transcription factor 1): implicated via orthology, IEA based on TWIST1 (Hsa)

Identifier: DOID:0061010
Synonyms: craniosynostosis type 1; CRS1; TWIST1-related craniosynostosis
Parent terms: is a autosomal dominant disease; is a craniosynostosis
